Gene list: PMC6482433-mmc2.xlsx-Table S1B-Table S1B Top 50 RNAs In F-RBM7 iCLIP Of Mock And 4-NQO Treated HEK 293 Cells Expressing F-RBM7 Related To Figure 1 EPHA3
Species: Homo sapiens
Database: Enrichr library Rummagene kinases
Study: PMC6482433
Set type: gene sets mined from supplementary tables of open-access papers
Resource: https://rummagene.com/

Genes (46):
- RORA (RAR related orphan receptor A)
- GNGT1 (G protein subunit gamma transducin 1)
- IGF1R (insulin like growth factor 1 receptor)
- SND1 (staphylococcal nuclease and tudor domain containing 1)
- EXOC4 (exocyst complex component 4)
- SKI (SKI proto-oncogene)
- CUX1 (cut like homeobox 1)
- SDK1 (sidekick cell adhesion molecule 1)
- EIF4G3 (eukaryotic translation initiation factor 4 gamma 3)
- TIAM1 (TIAM Rac1 associated GEF 1)
- BCAS3 (BCAS3 microtubule associated cell migration factor)
- CDH4 (cadherin 4)
- PARD3 (par-3 family cell polarity regulator)
- AUTS2 (activator of transcription and developmental regulator AUTS2)
- ERC1 (ELKS/RAB6-interacting/CAST family member 1)
- POLA1 (DNA polymerase alpha 1, catalytic subunit)
- PTPRG (protein tyrosine phosphatase receptor type G)
- TTC28 (tetratricopeptide repeat domain 28)
- DIP2C (DIP2 acetate--CoA ligase C (putative))
- TRIO (trio Rho guanine nucleotide exchange factor)
- EXT1 (exostosin glycosyltransferase 1)
- EFNA5 (ephrin A5)
- FHIT (fragile histidine triad diadenosine triphosphatase)
- RERE (arginine-glutamic acid dipeptide repeats)
- PRKCA (protein kinase C alpha)
- NLGN1 (neuroligin 1)
- GPC6 (glypican 6)
- FRMPD4 (FERM and PDZ domain containing 4)
- FAF1 (Fas associated factor 1)
- MECOM (MDS1 and EVI1 complex locus)
- HS6ST3 (heparan sulfate 6-O-sulfotransferase 3)
- SLIT2 (slit guidance ligand 2)
- ANKRD11 (ankyrin repeat domain 11)
- ERBB4 (erb-b2 receptor tyrosine kinase 4)
- MSI2 (musashi RNA binding protein 2)
- AGAP1 (ArfGAP with GTPase domain, ankyrin repeat and PH domain 1)
- ARID1B (AT-rich interaction domain 1B)
- PCDH7 (protocadherin 7)
- WWOX (WW domain containing oxidoreductase)
- NFIA (nuclear factor I A)
- AKT3 (AKT serine/threonine kinase 3)
- PRKG1 (protein kinase cGMP-dependent 1)
- CTBP2 (C-terminal binding protein 2)
- RAD51B (RAD51 paralog B)
- IMMP2L (inner mitochondrial membrane peptidase subunit 2)
- KCNQ5 (potassium voltage-gated channel subfamily Q member 5)
